Organism: Homo sapiens
Source: Alliance of Genome Resources disease annotations
Evidence codes: IAGP association of genotype and phenotype

Associated genes (1):
- NFIX (nuclear factor I X): implicated, IAGP

Disease: Marshall-Smith syndrome
A syndrome that is characterized by advanced bone age, failure to thrive, respiratory problems, dysmorphic facial features, and variable mental retardation.
Identifier: DOID:0050858
Synonyms: MRSHSS
Parent terms: is a septooptic dysplasia; is a bone development disease; is a syndrome; is a Multiple Abnormalities; is a Craniofacial Abnormalities
